Disease: RAPP-HODGKIN SYNDROME
Species: Homo sapiens
Database: DisGeNET, all sources
UMLS: C1785148
Class: Disease or Syndrome

Score 0.3 or more (1):
- TP63 (tumor protein p63)

Score below 0.1, mostly text-mined (8):
- RPE65 (retinoid isomerohydrolase RPE65)
- UVRAG (UV radiation resistance associated)
- CKAP4 (cytoskeleton associated protein 4)
- COX8A (cytochrome c oxidase subunit 8A)
- DHCR7 (7-dehydrocholesterol reductase)
- DLX5 (distal-less homeobox 5)
- DLX6 (distal-less homeobox 6)
- TAT (tyrosine aminotransferase)
